Organism: Mus musculus
Source: miEAA, NPInter mature

microRNAs (12):
mmu-miR-103-3p mmu-miR-107-3p mmu-miR-153-3p mmu-miR-217-5p mmu-miR-29b-3p mmu-miR-29c-3p mmu-miR-326-3p mmu-miR-329-3p mmu-miR-342-3p mmu-miR-362-5p mmu-miR-377-3p mmu-miR-448-3p

microRNA set: Dnajb11
